Relations of Homo sapiens DCAF4 in MSigDB transcription factor motif sets, through Pathway Commons

DCAF4 has its expression controlled by SP1.